positive regulation of meiotic nuclear division
Bos taurus, Gene Ontology annotations

Any process that activates or increases the frequency, rate or extent of meiosis.

Identifier: GO:0045836
Synonyms: positive regulation of meiosis; up regulation of meiosis; up-regulation of meiosis; upregulation of meiosis
Parent terms: is a regulation of meiotic nuclear division; is a positive regulation of meiotic cell cycle; is a positive regulation of nuclear division; is a positive regulation of cell cycle process
Regulates: positively regulates meiotic nuclear division
Child terms with annotated genes: positive regulation of reciprocal meiotic recombination (4)
Aspect: biological process
Evidence codes: IEA electronic annotation; ISS sequence or structural similarity

Genes annotated directly (3):
- NPM2 (nucleophosmin/nucleoplasmin 2): involved in, IEA
- OOEP (oocyte expressed protein): involved in, ISS
- SIRT2 (sirtuin 2): involved in, IEA

Further genes annotated to more specific terms (4):
A0AAA9SSU7 PRDM9 G3X834 RAD51AP1
